KAZN
Homo sapiens, miEAA, NPInter mature

microRNAs (5):
hsa-miR-4465, hsa-miR-26b-3p, hsa-miR-1297, hsa-miR-26a-2-3p, hsa-miR-205-3p
